Organism: Homo sapiens
Source: CellMarker 2.0
Tissue: Blood
Condition: normal

Marker genes (1):
- AVP (arginine vasopressin): experiment (PMID 34691592)

Cell type: Hematopoietic progenitor cell, Blood
Cell Ontology: CL:0002031
Papers: Single-cell transcriptomic landscape of human blood cell. National science review 2020 (PMID 34691592)
